Mitotic G1-G1/S phases
Homo sapiens, Harmonizome dataset Reactome Pathways 2014

Link: http://www.reactome.org/PathwayBrowser/#/R-HSA-453279
Set type: pathway

Genes (135):
PSMC1, PSMA6, MCM6, MCM8, CDK1, PSME3, DYRK1A, PSMD9, MYBL2, CDKN2C, PPP2R2A, PSMD3, CKS1B, MCM5, ORC5, LIN54, PSMC6, RPA1, TOP2A, MCM7, WEE1, LIN9, ORC6, PSME1, LIN37,
PPP2R1A, TFDP1, CDK4, TYMS, PSMB8, PSMB3, PSMB9, PPP2R3B, E2F1, PSMA2, SKP2, CCND2, CCNE1, E2F2, E2F3, PSMD8, FBXO5, RPA4, PSMD2, MAX, PSMD6, PCNA, PSMD11, PSMC5, E2F4,
CDKN1A, PSMD5, PSMB6, CDC45, PSMA4, PSMC2, UBA52, PSMC3, RBL2, PSMB10, ORC4, RPA3, UBC, MCM2, RB1, MYC, LIN52, CUL1, CCNH, CCND3, CDT1, PPP2CA, CCND1, MCM3, RBL1,
RPA2, PSMF1, CDK7, PSMD4, PPP2CB, CDC7, TK2, CCNA2, CDKN2B, PSMD14, E2F5, PPP2R1B, PSMA7, DHFR, ORC2, MCM10, POLA1, PSMA3, MCM4, CDKN2D, CCNA1, PSMC4, CDC6, CCNE2, DBF4,
ORC1, PSME2, RPS27A, PSMB1, POLE, CDC25A, PSMD10, POLE2, PSMB2, PRIM2, CDK2, HDAC1, RBBP4, SKP1, ORC3, RRM2, PSMD12, POLA2, PSMD13, PSMB4, PSMB5, UBB, PSMA5, CDKN1B, PRIM1,
CCNB1, CDKN2A, PKMYT1, MNAT1, PSMD1, PSMA1, PSMD7, CDK6, TFDP2, PSMB7
